Organism: Caenorhabditis elegans
Source: WormBase anatomy annotations

Genes expressed here (91):
- rib-1 (Exostosin-1 homolog): WBPaper00050624
- ifa-1 (Intermediate filament protein A;Intermediate filament protein ifa-1): WBPaper00004761
- nhr-208 (Nuclear Hormone Receptor family): WBPaper00036257
- peb-1 (FLYWCH-type zinc finger-containing protein peb-1): WBPaper00004526
- pha-4 (Defective pharyngeal development protein 4): WBPaper00003068 | enriched, WBPaper00061340; WBPaper00065841
- pqn-35 (Prion-like-(Q/N-rich) domain-bearing protein 25): uncertain, WBPaper00005281
- abt-4 (ABC transporter domain-containing protein): WBPaper00006525 | enriched, WBPaper00065841
- fbxc-58 (F-box domain-containing protein): WBPaper00055957
- daf-19 (RFX-like transcription factor daf-19): WBPaper00042262
- apl-1 (Amyloid-beta-like protein): WBPaper00037623
- ced-7 (ABC transporter ced-7;ABC transporter domain-containing protein): WBPaper00003091
- stam-1 (Signal transducing adapter molecule 1): WBPaper00030801
- uggt-1 (UDP-Glucose Glycoprotein glucosylTransferase): WBPaper00060116
- inx-2 (Innexin-2): WBPaper00034741
- ace-2 (Carboxylic ester hydrolase): WBPaper00006040
- ftn-1 (Ferritin): WBPaper00024456
- attf-4 (AT hook-containing protein attf-4): WBPaper00042262
- rtfo-1 (RNA polymerase-associated protein RTF1 homolog): WBPaper00006525; WBPaper00038444
- jun-1 (BZIP domain-containing protein;Transcription factor jun-1): WBPaper00042262 | enriched, WBPaper00061340
- pezo-1 (Piezo-type mechanosensitive ion channel component 1): WBPaper00059759; WBPaper00062438
- shn-1 (Protein shank): WBPaper00006456 | enriched, WBPaper00065841
- unc-52 (Basement membrane proteoglycan;Basement membrane-specific heparan sulfate proteoglycan core protein;Ig-like domain-containing protein): WBPaper00003715
- nnt-1 (NAD(P) transhydrogenase, mitochondrial): WBPaper00006525; WBPaper00005552
- ifc-2 (IF rod domain-containing protein;Intermediate Filament, C;Intermediate filament protein ifc-2): WBPaper00054672; WBPaper00056896; WBPaper00059330 | enriched, WBPaper00065841
- egl-26 (Egg-laying defective protein 26): WBPaper00005103 | enriched, WBPaper00061340
- tat-4 (Phospholipid-transporting ATPase): WBPaper00032240
- itr-1 (Inositol 1,4,5-trisphosphate receptor itr-1): WBPaper00003819
- ZC328.3 (VASt domain-containing protein): WBPaper00006525 | enriched, WBPaper00065841
- ipla-1 (Intracellular phospholipase A1): WBPaper00031898
- gon-14 (HAT C-terminal dimerization domain-containing protein): WBPaper00024213
- kpc-1 (Furin-like protease kpc-1): WBPaper00044031
- nurf-1 (Bromo domain-containing protein;Bromodomain-containing protein;DDT domain-containing protein;Nucleosome-remodeling factor subunit NURF301;Nucleosome-remodeling factor subunit NURF301-like): WBPaper00029055
- nhx-8 (Sodium/hydrogen exchanger): WBPaper00005421
- cyp-33E2 (CYtochrome P450 family): uncertain, WBPaper00038127
- gly-2 (Alpha-1,6-mannosylglycoprotein 6-beta-N-acetylglucosaminyltransferase): WBPaper00005377
- cwn-2 (Protein Wnt-2): WBPaper00037046 | enriched, WBPaper00061340
- mig-13 (Abnormal cell migration protein 13): WBPaper00003594; WBPaper00030839 | enriched, WBPaper00061340
- tat-3 (Phospholipid-transporting ATPase): WBPaper00032240 | enriched, WBPaper00065841
- btbd-10 (BTB domain-containing protein): WBPaper00006525; WBPaper00005281
- R04F11.5 (Mitochondrial import inner membrane translocase subunit Tim29): WBPaper00006525; WBPaper00038444
- pkc-3 (Protein kinase C-like 3): WBPaper00002989 | enriched, WBPaper00061340
- fipr-4 (FIP (Fungus-Induced Protein) Related): WBPaper00064648
- nas-25 (Zinc metalloproteinase nas-25): WBPaper00006525; WBPaper00035910 | enriched, WBPaper00065841
- C14A4.12 (Phosphatidylinositol-glycan biosynthesis class W protein): WBPaper00005281 | enriched, WBPaper00061340
- eff-1 (Protein kinase domain-containing protein): WBPaper00031696
- fbxa-128 (DUF38 domain-containing protein): partial, WBPaper00005281
- phy-4 (Fe2OG dioxygenase domain-containing protein): WBPaper00031524
- cdf-1 (Cation diffusion facilitator family protein 1;Zinc transporter 1): WBPaper00005255 | enriched, WBPaper00065841
- lam-3 (Laminin subunit alpha lam-3): WBPaper00006014
- nhr-207 (Nuclear receptor): WBPaper00029055; WBPaper00036257
- srp-6 (Serpin domain-containing protein): WBPaper00031025
- kin-18 (Serine/threonine-protein kinase SULU): WBPaper00005033
- pcs-1 (Glutathione gamma-glutamylcysteinyltransferase): WBPaper00005281; WBPaper00024493; WBPaper00036020 | enriched, WBPaper00065841
- ceh-12 (Homeobox domain-containing protein;Homeobox protein ceh-12): uncertain, WBPaper00029115
- tat-2 (Phospholipid-transporting ATPase): WBPaper00032240; WBPaper00040902 | enriched, WBPaper00061340; WBPaper00065841
- hsp-3 (Heat shock 70 kDa protein C): WBPaper00031857
- let-23 (Receptor tyrosine-protein kinase let-23;receptor protein-tyrosine kinase): WBPaper00031030
- ifa-4 (Intermediate filament protein ifa-4): WBPaper00006137; WBPaper00053796; WBPaper00054672 | enriched, WBPaper00065841
- B0507.1 (EB domain-containing protein): WBPaper00033118
- act-5 (Actin): WBPaper00025171
- aakb-1 (5'-AMP-activated protein kinase subunit beta-1): WBPaper00006525; WBPaper00044832
- dyn-1 (Dynamin): WBPaper00002892
- fut-1 (Alpha-(1,3)-fucosyltransferase fut-1): WBPaper00029194 | enriched, WBPaper00065841
- clh-2 (Chloride channel protein): WBPaper00003797; WBPaper00004423
- ubq-2 (Ubiquitin): WBPaper00002284
- F41E7.6 (Choline/carnitine acyltransferase domain-containing protein): WBPaper00005480
- lev-11 (Levamisole resistant protein 11;Tropomyosin;Tropomyosin isoforms a/b/d/f;Tropomyosin isoforms c/e): partial, WBPaper00004944
- nhr-117 (Nuclear Hormone Receptor family): uncertain, WBPaper00042262
- myrf-1 (Myelin regulatory factor homolog 1, N-terminal): WBPaper00040293
- smf-2 (NRAMP-like transporter smf-2): WBPaper00035485 | enriched, WBPaper00061340
- ifb-1 (Intermediate filament protein ifb-1): WBPaper00004761 | enriched, WBPaper00065841
- age-1 (Phosphatidylinositol 3-kinase age-1): WBPaper00041188
- elt-3 (Transcription factor elt-3): WBPaper00003515; WBPaper00032062
- crp-1 (Cdc-42 Related Protein): WBPaper00025137 | enriched, WBPaper00061340
- fkh-9 (Forkhead transcription factor fkh-9): WBPaper00005730
- wrt-5 (Warthog protein 5): WBPaper00003717
- gem-4 (Nicotinic receptor-associated protein 1): WBPaper00006177 | enriched, WBPaper00061340
- spin-1 (Major facilitator superfamily (MFS) profile domain-containing protein): WBPaper00006525 | enriched, WBPaper00065841
- mgl-2 (G-protein coupled receptors family 3 profile domain-containing protein): uncertain, WBPaper00046658
- mrp-1 (ABC-type glutathione-S-conjugate transporter): WBPaper00002619; WBPaper00026626
- lec-8 (putative galaptin lec-8): WBPaper00034766 | enriched, WBPaper00061340; WBPaper00065841
- lnkn-1 (Protein linkin): WBPaper00046064
- F13B12.1 (IWS1-like protein): WBPaper00038444
- djr-1.2 (Glutathione-independent glyoxalase DJR-1.2): WBPaper00006525; WBPaper00041086
- ape-1 (Apoptotic enhancer 1 protein): uncertain, WBPaper00036040
- mig-14 (Protein wntless homolog): WBPaper00045530 | enriched, WBPaper00061340
- cgt-3 (Ceramide glucosyltransferase 3): WBPaper00032934; WBPaper00038174 | enriched, WBPaper00065841
- vha-6 (V-type proton ATPase 116 kDa subunit a 3): WBPaper00004842
- cgt-1 (Ceramide glucosyltransferase 1): WBPaper00032934; WBPaper00038174 | enriched, WBPaper00061340; WBPaper00065841
- ceh-22 (Homeobox domain-containing protein;Homeobox protein ceh-22): WBPaper00005167 | uncertain, WBPaper00006411
- hsp-43 (SHSP domain-containing protein): WBPaper00004245 | enriched, WBPaper00065841

Genes expressed here: WBPaper00006525 (66):
- spk-1 (Serine/threonine-protein kinase spk-1)
- F52D10.2 (PID domain-containing protein)
- smo-1 (Small ubiquitin-related modifier)
- mig-38 (Abnormal cell migration protein 38)
- Y54G11A.7 (Tetratricopeptide repeat protein 38)
- oct-1 (Organic cation transporter 1)
- nath-10 (RNA cytidine acetyltransferase)
- sknr-1 (BZIP domain-containing protein)
- W01A11.1 (Epoxide hydrolase;Microsomal epoxide hydrolase)
- rsp-8 (RNA-binding protein;RRM domain-containing protein)
- tbc-11 (Rab GTPase-activating protein tbc-11)
- clh-6 (Chloride channel protein)
- fath-1 (Fatty acid 2-hydroxylase)
- syf-3 (Pre-mRNA-splicing factor Syf1/CRNKL1-like C-terminal HAT-repeats domain-containing protein)
- pak-2 (Serine/threonine-protein kinase pak-2)
- glod-4 (Glyoxalase 1)
- pld-1 (Phospholipase)
- pat-4 (Integrin-linked protein kinase homolog pat-4)
- snr-1 (Small nuclear ribonucleoprotein Sm D3)
- miz-1 (SP-RING-type domain-containing protein;Zmiz1 N-terminal tetratricopeptide repeat domain-containing protein)
- cdh-4 (Cadherin-4)
- bec-1 (Beclin homolog)
- pmr-1 (Calcium-transporting ATPase)
- pde-2 (putative 3',5'-cyclic phosphodiesterase pde-2)
- cyp-37A1 (CYtochrome P450 family)
- srbc-58 (Serpentine Receptor, class BC (Class B-like))
- vps-32.2 (pseudo)
- C17H11.6 (RBR-type E3 ubiquitin transferase)
- hum-5 (Unconventional myosin-Id)
- rpl-12 (Large ribosomal subunit protein uL11)
- blos-2 (Biogenesis of lysosome-related organelles complex 1 subunit 2)
- Y48C3A.1 (ncRNA)
- nhr-20 (Nuclear hormone receptor family member nhr-20)
- vav-1 (Protein vav;Protein vav-1)
- Y45G12C.10 (Serpentine receptor class r-10)
- F26A1.8 (Membrane transporter protein)
- mpk-1 (Mitogen-activated protein kinase mpk-1)
- ife-4 (Eukaryotic translation initiation factor 4E-4)
- ttyh-1 (Protein tweety homolog 1)
- cls-1 (Protein CLASP-1)
- ref-1 (Regulator of fusion ref-1)
- eat-17 (Rab GTPase-activating protein eat-17)
- rpt-3 (putative 26S proteasome regulatory subunit 6B)
- F36D4.5 (Desumoylating isopeptidase 1 homolog)
- apm-1 (MHD domain-containing protein)
- eif-3.L (Eukaryotic translation initiation factor 3 subunit L)
- clec-159 (pseudo)
- sra-25 (Serpentine receptor class alpha-25)
- cpr-3 (Cathepsin B-like cysteine proteinase 3)
- E02D9.1 (K Homology domain-containing protein)
- eif-3.E (Eukaryotic translation initiation factor 3 subunit E)
- dhhc-4 (DHHC-types zinc finger protein;Palmitoyltransferase;Zinc finger DHHC domain-containing protein 4)
- ampd-1 (AMP deaminase)
- Y32H12A.8 (WDR59/RTC1-like RING zinc finger domain-containing protein)
- eif-1 (SUI1 domain-containing protein)
- nrd-1 (CID domain-containing protein)
- tes-1 (uncharacterized protein)
- orai-1 (Protein orai)
- erm-1 (Moesin/ezrin/radixin homolog 1)
- snr-5 (putative small nuclear ribonucleoprotein F)
- elo-3 (Putative fatty acid elongase 3)
- eif-2Bepsilon (Translation initiation factor eIF2B subunit epsilon)
- rom-1 (Rhomboid-related protein 1)
- bath-15 (BTB and MATH domain-containing protein 15;BTB domain-containing protein)
- add-1 (Adducin-related protein 1;Class II aldolase/adducin N-terminal domain-containing protein)
- F33H2.3 (Acidic leucine-rich nuclear phosphoprotein 32-related protein 1)

Genes expressed here: WBPaper00032329 (6):
- let-7 (ncRNA)
- lin-4 (ncRNA)
- mir-242 (ncRNA)
- mir-259 (ncRNA)
- mir-53 (ncRNA)
- mir-71 (ncRNA)

Genes expressed here: WBPaper00005281 (4):
ipla-7, tmem-184, nud-2, sel-2

Genes expressed here: WBPaper00044287 (5):
nemp-1 ooc-5 cyld-1 bicd-1 kin-14

Genes expressed here: WBPaper00053510 (4):
- srh-210 (pseudo)
- srr-3 (Gustatory receptor)
- sri-36 (Serpentine Receptor, class I)
- srd-32 (Serpentine receptor class delta-32)

Genes expressed here: enriched, WBPaper00061340 (227):
F08B12.4, C01G12.3, K11G12.6, C47D12.4, F47B8.2, cdl-1, tsp-16, F23H12.3, pdi-6, exc-12, B0302.5, rilp-1, EEED8.2, C49C8.6, C26B2.8, W04E12.9, R12A1.3, W03F8.6, C28H8.7, Y53F4B.20, ergi-1, gei-1, F55C5.10, T02E9.5, Y43F8B.3,
F41G3.3, nep-16, C33D9.13, T24C4.2, nhr-136, spig-13, ace-3, cest-17, fpn-1.1, F57F5.3, lron-2, ceh-36, spe-10, clec-259, chtb-1, F49E12.7, ZK662.2, phg-1, F02C12.1, cht-2, shc-2, T23G5.3, Y38E10A.14, nac-2, Y59C2A.2,
nep-1, K07C11.8, F30H5.3, T25B2.1, lgc-27, K02E10.6, rtkn-1, C53C11.5, ptrn-1, D1022.4, fos-1, ncam-1, K02E10.5, irld-8, ZK813.6, C25E10.8, ugt-57, nas-15, lron-1, T21D12.7, his-24, pqn-74, gpn-1, C14B1.2, cht-6,
itm-2, str-198, Y18H1A.9, F09F9.1, ZC455.1, D2096.6, T20B5.2, F58H1.6, idpc-1, Y75B7AR.1, idpp-15, C23H3.9, T03F6.10, C53B7.3, F59B10.3, F52F10.2, ZK218.1, nhr-38, C16D2.1, gst-3, acr-14, T09B4.4, klf-2, srh-141, F56D2.3,
M195.2, Y19D10B.6, F02D8.4, nspb-9, dod-23, abu-14, K10D11.7, sdpn-1, F20G2.1, Y46G5A.7, tth-1, R07B1.9, gtnt-5, ZK470.6, clec-202, Y41G9A.5, lron-8, nhr-56, Y46G5A.8, irx-1, R02F11.1, ZK899.3, sel-10, T12G3.4, hyl-1,
F49E10.2, kal-1, ZK353.2, D2005.6, ham-1, T24C12.4, ZK899.2, bam-2, srx-115, best-15, ced-6, ssp-19, Y57G11B.2, T25B2.2, gst-1, his-32, srr-9, tns-1, ZK262.2, egg-3, nex-1, gmeb-2, syx-2, dpf-6, idpp-2,
C14B9.2, F21E9.2, ceh-60, C17H11.5, T05C12.4, dnj-27, zipt-2.1, Y65A5A.1, smex-2, C26D10.6, F28F5.4, prmn-1, clc-9, C45B11.6, F58E6.4, nspb-8, F26F12.4, D1054.9, cky-1, F13B6.1, C54E4.4, F52E4.5, hil-2, ech-1.1, F40E10.5,
tpra-1, F52E10.4, lron-6, K03A11.6, R09D1.12, clec-258, mam-1, Y49F6C.8, gly-12, nhr-98, Y113G7B.11, F14F3.4, fbxc-34, pes-4, sssh-1, hlh-2, pugs-6, K10D3.4, hsp-16.20, F17A9.4, memo-1, tyra-2, wsp-1, F11E6.8, F26F2.8,
enpl-1, T10C6.15, F01F1.15, nspg-1, pqn-13, elf-1, Y18H1A.8, srb-17, F38B6.7, Y55F3BR.2, F28B4.4, T27F7.12, cgr-1, zeel-1, inx-3, efl-3, cdh-5, tmem-218, F22F4.9, D2030.12, ttr-54, F58H1.5, F38B6.2, scrt-1, dve-1,
gtnt-50, lag-2

Genes expressed here: enriched, WBPaper00061340; WBPaper00065841 (58):
- C06B8.7 (SRCR domain-containing protein)
- F21C10.18 (Nematode Specific Peptide family, group B)
- C50B8.4 (t-SNARE coiled-coil homology domain-containing protein)
- F53A9.8 (Zinc transporter Slc39a7)
- C18E9.9 (MARVEL domain-containing protein)
- F53B2.8 (Coiled-coil domain-containing protein 86)
- inx-20 (Innexin)
- npr-41 (G-protein coupled receptors family 1 profile domain-containing protein)
- W06F12.2 (Zinc finger protein)
- let-522 (uncharacterized protein)
- tsp-13 (Tetraspanin)
- C15H9.11 (UPAR/Ly6 domain-containing protein)
- F13H10.1 (MADF domain-containing protein)
- C34B7.1 (UPAR/Ly6 domain-containing protein)
- F56C9.8 (uncharacterized protein)
- siss-1 (EGF-like domain-containing protein)
- tag-343 (RNA polymerase II-associated factor 1 homolog)
- F53A9.7 (Threonine dehydratase)
- K08F8.7 (MARVEL domain-containing protein)
- lec-10 (Galectin)
- F26E4.7 (FAS1 domain-containing protein)
- dmd-4 (Doublesex- and mab-3-related transcription factor dmd-4)
- Y18H1A.11 (choline-phosphate cytidylyltransferase)
- F14B8.5 (Prion-like-(Q/N-rich)-domain-bearing protein;Protein kinase domain-containing protein)
- spin-2 (Major facilitator superfamily (MFS) profile domain-containing protein)
- pqn-89 (Prion-like-(Q/N-rich)-domain-bearing protein)
- C35A5.10 (uncharacterized protein)
- lec-9 (Galectin)
- C33H5.13 (CYSTM domain-containing protein)
- itx-1 (InTestinal NeureXin-like)
- K03A11.5 (uncharacterized protein)
- W01D2.6 (9.7 kDa protein)
- F14B8.6 (uncharacterized protein)
- Y37H2C.1 (pseudo)
- best-9 (Bestrophin homolog 9)
- Y39B6A.5 (Transcriptional regulator;uncharacterized protein)
- F33D11.16 (uncharacterized protein)
- C50B8.5 (Protein anoxia up-regulated-like)
- kin-9 (Protein kinase domain-containing protein)
- C32F10.4 (uncharacterized protein)
- F22H10.3 (Spore coat protein)
- sph-1 (MARVEL domain-containing protein)
- M02H5.8 (30S ribosomal protein S15;GTP cyclohydrolase)
- plpr-1 (Phosphatidic acid phosphatase type 2/haloperoxidase domain-containing protein)
- odd-2 (Protein odd-skipped-related 2)
- F01G10.6 (UPAR/Ly6 domain-containing protein)
- gpa-17 (G Protein, Alpha subunit)
- elo-9 (Elongation of very long chain fatty acids protein)
- ttx-1 (Homeobox protein ttx-1)
- F54D1.6 (uncharacterized protein)
- R10E11.9 (uncharacterized protein)
- nmgp-1 (Neuronal Membrane GlycoProtein)
- K08F9.3 (GH18 domain-containing protein)
- C07E3.3 (Ovule protein;SH2 domain-containing protein)
- F20B10.3 (CC domain-containing protein)
- Y37D8A.16 (MARVEL domain-containing protein)
- txt-9 (UPF0057 membrane protein txt-9)
- hic-1 (Lens fiber membrane intrinsic protein)

Genes expressed here: enriched, WBPaper00065841 (124):
tsp-3, nhr-170, T25D10.1, ZK863.8, C16B8.3, tsp-2, nspb-6, ZK1055.7, C45G9.6, ZK418.7, ZK1055.6, acd-4, C51E3.10, fbxa-14, C18A3.10, F22H10.2, gst-6, fbxa-80, T22F7.3, sur-7, F08G2.5, twk-47, Y17G7B.8, Y54G2A.52, glr-9,
ttr-23, F43C1.5, W04B5.3, lim-8, W02A2.9, srh-35, pup-3, cdc-50.B, fbxa-15, Y71G12B.2, C14A4.7, F07C3.9, R02D5.3, valv-1, M88.4, fbxa-48, pugs-10, T25B6.6, ztf-2, C05C12.4, osta-3, tsp-15, pkal-1, ZC250.4, ZK1010.8,
F41H10.5, faah-1, B0218.5, R10H1.1, Y41C4A.12, cyp-25A2, F53A9.9, tsp-1, idpp-14, igeg-2, fbxa-105, lec-11, T10B10.8, F35E12.9, F53A9.6, Y22D7AL.15, Y110A7A.21, sox-3, Y9C9A.8, M01A8.1, F21G4.1, ZK792.4, clc-14, tag-120, ZK1290.13,
plc-2, otpl-3, F28A12.10, F39G3.5, C49A9.6, lido-17, C09F9.7, eat-2, C09E8.1, F22E5.1, F26F4.5, F09C8.1, fbxa-85, exc-14, crml-1, C01G10.6, ver-3, B0353.1, best-1, Y65B4BR.1, C08E8.4, ttm-5, fbxa-71, C09G9.5, R07E3.7,
C30E1.6, K08D8.12, glna-1, C07A4.3, ctg-2, T23F4.2, ephx-1, lact-7, clc-19, T07D3.4, lec-6, clc-1, C50B8.6, eps-8, vamp-8, tag-272, fbxa-91, dnj-24, svct-1, grl-12, smf-1, sma-1, Y39B6A.1, srr-2

Further genes annotated to more specific terms (149):
abu-10 acp-7 ajm-1 arrd-14 B0379.7 bbs-5 best-18 C01G10.17 C04C3.9 C11D2.3 C18H7.1 C24F3.2 C25E10.11 C35D10.8 C45G7.13 cdk-14 ceh-30 ceh-45 clc-21 clec-233 clk-2 col-50 ctf-8 dnj-3 dyf-2
ecps-2 efn-4 F08D12.12 F10D7.4 F13B6.3 F14B6.2 F14H3.15 F15E6.10 F26A1.3 F27E5.3 F29F11.20 F36A2.14 F40F8.3 F41E6.7 F42A9.11 F44G4.3 F53E4.2 F55B12.10 fipr-5 fmil-1 frm-8 gcy-19 gid-7 glb-12 H12D21.2
hda-2 hmg-6 hpo-38 hrg-10 hsp-16.21 idpc-5 irk-2 K01D12.15 K02E11.5 K02E11.9 lgc-31 M04C7.3 magu-2 mct-5 mfsd-10 mjl-1 moc-1 mpst-4 msp-49 nhr-124 nhr-182 nlp-91 nmtn-1 nspb-12 nspd-4
nspe-2 nspe-6 nssp-88 nuaf-5 odr-10 pax-1 pgp-14 pnc-1 ppfr-4 pqn-71 prp-4 R05D3.3 R08A2.1 rbm-28 scl-5 set-31 smoc-1 snn-1 spd-1 spex-3 spg-20 srab-12 sri-14 srlf-3 srx-41
sst-20 stg-2 syx-4 T07D10.1 T23F11.2 tkr-1 tmem-138 tre-4 ttc-5 txt-8 unc-130 unc-7 vab-23 W02F12.2 W05F2.7 W09C5.12 W09D6.1 wac-1.1 Y110A2AL.9 Y18D10A.23 Y39H10A.1 Y43F4A.4 Y43F8C.9 Y45F10B.3 Y45G5AM.4
Y47H9C.8 Y48G8AR.2 Y4C6B.1 Y50C1A.2 Y51H4A.8 Y52E8A.2 Y56A3A.33 Y69H2.7 Y71A12B.10 Y71F9AR.4 Y71H2AM.3 Y73B3A.7 Y73F8A.13 Y75B8A.13 Y76B12C.6 Y87G2A.19 ZC239.4 ZC412.9 ZK105.13 ZK353.10 ZK380.5 ZK512.8 ZK616.1 ZK757.1

Structure: pharyngeal-intestinal valve
A group of six equivalent cells forms a tightly constructed 'valve' that links the posterior bulb of the pharynx to the anterior four cells of the intestine. These six cells comprise a small epithelial channel with a cuticular lining in continuity with the pharyngeal cuticle and link the lumen of the pharynx to the large lumen of the anterior intestine.
Identifier: WBbt:0005767
Parent terms: is a Anatomy; part of alimentary system
Child terms with annotated genes: pharyngeal-intestinal valve cell (160)
